# HOXB5 (homeobox B5)

Organism: Homo sapiens
Source: ChEA3, ARCHS4 co-expression library
Content: the 300 genes whose expression follows the factor's most closely across public RNA-seq samples

Co-expressed genes (300):
HOXB6, HOXB3, HOXB8, HOXA5, HOXD3, HOXC4, HOXB9, HOXB4, HOXA4, HOXA3, HOXC5, HOXB7, FOXF1, FOXL1, UACA, LGALS1, HOXB2, FOXD1, SLC5A7, RBP1, VIM, HOXD4, HOXC6, TRNP1, CREB3L1,
PXDN, TIMP1, HOXA1, LRRC17, HOXD9, HOXA2, TSHZ1, PAX2, CHRM2, ONECUT2, SCGB1D4, PRPH, CCND1, TMEM132E, RAI14, KDELR3, IGFBP6, MYL6, WNT16, CKAP4, ZMIZ1, DPYSL3, SLC18A3, PHLDA2, GALNT5,
GLRA2, FGF5, VEGFC, DKK3, RBFOX2, ANKRD11, CALU, ZNF503, CD59, MRGPRF, SEC62, RHBDF1, CCDC68, CAVIN3, HOXB1, ITGB1, SCGB1D2, PA2G4P3, IGLON5, CD248, GAS6, EFEMP2, ACTN4, SEPTIN11, HOXD10,
SH3BP4, CDH24, RTN4, NT5E, NR2F2, TMEM158, COL6A1, SAMD11, CTHRC1, DCX, IGFBP5, ARSJ, EHD2, MXRA8, CAVIN1, MARCHF4, NEFL, HS6ST1, MAST2, PARVA, CAPN2, TOR4A, CAPNS1, MYLK, HOXA6,
GPSM1, PALM2AKAP2, INHBA, LARP6, MGAT4B, ARHGAP23, ZNF469, OSR1, SCRT2, UQCRQ, MYO1C, TCF21, SYDE1, GPX8, INF2, WNT5B, TRPA1, CELF3, RHOC, SERINC2, PDE5A, CSNK1E, PTMS, BDKRB1, MARVELD1,
CAPN5, BCAR1, JCAD, LGALS4, ZNF703, SCN9A, APCDD1L, GNA11, CDC42EP5, S100A3, TMEM54, GFRA1, MAB21L2, NR2F1, TSHZ3, FERMT1, CDC42BPB, S100A13, RRAS, SCGB2A1, COL6A3, IRS1, AFAP1, BDKRB2, EXT1,
ZSWIM6, POMP, HRAS, GPC1, TSLIG3A, F2R, EPS8L3, COL13A1, P3H3, ATN1, RAI1, NID2, VASN, RTL8C, HSD11B2, HOXA10, OR8B3, SMAD3, GREM1, HOXA9, CEP170B, CD151, IGF2BP2, TPM4, FAM114A1,
HMGA2, HOXC9, SCARF2, DDR2, NTSR1, MFGE8, TNFRSF10D, TRHDE, SCAF1, RRBP1, SLIT2, QSOX1, WLS, TRIOBP, HOXA7, IHH, NEXN, AGRN, TGFB1I1, PRRC2B, CLTA, ACTN1, UQCR10, PLCD3, PLPPR3,
AKT1S1, REXO2, ELOB, XPR1, EPHB2, NXPE4, CDX1, EMILIN1, PCOLCE, COL6A2, LPAR1, FLNC, LTBP1, PCGF2, DLC1, NLGN2, SIX1, LOXL2, AP3D1, CAV1, KRTAP2-3, KIRREL1, DBN1, BAIAP2L2, FKBP10,
SPATS2, NHERF2, DPYSL5, LZTS2, MYL9, CRMP1, NIBAN2, EVA1B, LOXL1, SMURF2, KDELR2, PLAU, INA, NHERF4, GIPC1, OR51A1P, MGAT5, IKBIP, NRG1, MYOF, SMARCA4, TSPAN4, LAMB1, GNB1, NEFM,
RCN1, MICALL2, ITGB1P1, AP2B1, CCN2, FBXL19, NEO1, OAF, CRACD, MST1R, DLGAP4, WIZ, PLXNB2, ATP8B1, GPRIN1, KDELR1, KIF5B, CARD16, NREP, MISP, RALA, ETHE1, ECM1, MARCKSL1, S100A10,
EIF5B, FAM3D, TUBB3, MEIS2, PHGR1, CALD1, WNT5A, GSK3B, COL1A1, DAP, ARHGEF17, DSTN, FOXC2, TIMP2, TCEAL4, NCLN, PTPRS, HDLBP, RAC1, PRSS23, ANKRD52, SHC1, TBX3, FSCN1, COL4A2
